Phenotype: larval arrest (part 2 of 3)
Species: Caenorhabditis elegans
Database: WormBase phenotype annotations
Description: The developmental program of the animals halts at any larval stage and thus fails to reach adulthood. In C.elegans, this occurs anytime during L1-L4 stage.
Identifier: WBPhenotype:0000059
Parent terms: is a larval development variant; is a larval growth variant
Child terms with annotated genes: early larval arrest (393); late larval arrest (118); mid larval arrest (56)

Genes whose perturbation gives this phenotype, continued:
- F37A4.6: (RNAi) WBPaper00029258
- K09E4.1: (RNAi) WBPaper00029258
- pap-1: (RNAi) WBPaper00006395; (RNAi) WBPaper00029258
- cct-4: (RNAi) WBPaper00006395; (RNAi) WBPaper00024497; (RNAi) WBPaper00046852
- C34C12.8: (RNAi) WBPaper00004403; (RNAi) WBPaper00006395
- his-62: (RNAi) WBPaper00006395; (RNAi) WBPaper00029258
- rpl-14: (RNAi) WBPaper00006395; (RNAi) WBPaper00024497
- rpl-26: (RNAi) WBPaper00006395; (RNAi) WBPaper00029258
- 21ur-6412: (allele) WBPaper00032244
- ran-1: (RNAi) WBPaper00024497
- bud-13: (RNAi) WBPaper00029258
- mdh-2: (RNAi) WBPaper00024269
- arl-5: (RNAi) WBPaper00004651
- let-87: (allele) WBPaper00000427
- Y71H2AM.20: (RNAi) WBPaper00006395
- mac-1: (RNAi) WBPaper00004651; (RNAi) WBPaper00003523
- syf-1: (RNAi) WBPaper00024497; (RNAi) WBPaper00029258
- T01C2.3: (allele) WBPaper00041364
- asd-2: (RNAi) WBPaper00029258
- acdh-11: (allele) WBPaper00046830
- mrps-21: (RNAi) WBPaper00006395
- sor-1: (RNAi) WBPaper00004651; (RNAi) WBPaper00006395
- rpl-18: (RNAi) WBPaper00024497; (RNAi) WBPaper00040559
- R07E5.7: (RNAi) WBPaper00006395
- T23B12.13: (RNAi) WBPaper00006395
- mrpl-51: (RNAi) WBPaper00024497
- lpd-7: (RNAi) WBPaper00004651; (RNAi) WBPaper00004403; (RNAi) WBPaper00006395
- col-92: (RNAi) WBPaper00006395
- T28D9.4: (RNAi) WBPaper00029258
- Y52B11A.10: (RNAi) WBPaper00004651; (RNAi) WBPaper00024497
- Y57E12AL.6: (RNAi) WBPaper00027365
- rpoa-49: (RNAi) WBPaper00006395
- gtl-1: (RNAi) WBPaper00004651
- W10D9.8: (allele) WBPaper00066528
- spin-2: (RNAi) WBPaper00004651; (RNAi) WBPaper00024497
- apl-1: (RNAi) WBPaper00024497; (RNAi) WBPaper00005169
- pnk-1: (RNAi) WBPaper00006395
- mlt-8: (RNAi) WBPaper00006395
- vhl-1 (von Hippel-Lindau tumor suppressor homolog): (RNAi) WBPaper00024497
- ints-6 (VWFA domain-containing protein): (RNAi) WBPaper00006395
- cdk-12 (Cyclin-dependent kinase 12): (RNAi) WBPaper00006395; (RNAi) WBPaper00029258
- F35G12.5: (RNAi) WBPaper00029258
- his-44: (RNAi) WBPaper00026769; (RNAi) WBPaper00040559
- nuo-6 (NADH dehydrogenase): (RNAi) WBPaper00004402; (RNAi) WBPaper00006395; (RNAi) WBPaper00029258
- mrps-30: (RNAi) WBPaper00004651; (RNAi) WBPaper00004402; (RNAi) WBPaper00006395
- mppe-1: (RNAi) WBPaper00036429
- gfi-2: (RNAi) WBPaper00006395
- ntfc-1: (RNAi) WBPaper00006395
- mrpl-44: (RNAi) WBPaper00006395
- C10G11.1: (RNAi) WBPaper00024497
- col-154 (Nematode cuticle collagen N-terminal domain-containing protein): (RNAi) WBPaper00006395
- F31D4.2: (RNAi) WBPaper00006395
- srxa-6: (RNAi) WBPaper00004538; (RNAi) WBPaper00006395
- sop-2: (RNAi) WBPaper00005924
- sbp-1: (RNAi) WBPaper00006395; (RNAi) WBPaper00024497; (RNAi) WBPaper00029258
- soap-1: (RNAi) WBPaper00006395
- noah-1: (RNAi) WBPaper00006395
- moa-2: (RNAi) WBPaper00006395; (RNAi) WBPaper00029258
- Y57G11C.t1: (RNAi) WBPaper00024497
- attf-3: (RNAi) WBPaper00006395
- cel-1: (RNAi) WBPaper00006395
- lact-9: (RNAi) WBPaper00006395
- myo-1: (RNAi) WBPaper00006395
- str-81: (RNAi) WBPaper00006395
- nars-1: (RNAi) WBPaper00004402; (RNAi) WBPaper00006395
- apc-10: (RNAi) WBPaper00029258
- mek-2: (RNAi) WBPaper00029258
- cpf-1: (RNAi) WBPaper00006395
- stu-8: (allele) WBPaper00003120
- tbp-1: (RNAi) WBPaper00006395
- ceh-34 (Homeobox protein ceh-34): (RNAi) WBPaper00033137
- cox-5A: (RNAi) WBPaper00006395
- hsp-90: (RNAi) WBPaper00024497; (RNAi) WBPaper00046852
- gro-1: (RNAi) WBPaper00029258
- csn-5: (RNAi) WBPaper00029258
- odd-2: (RNAi) WBPaper00006395; (RNAi) WBPaper00029258
- rrsr-1: (RNAi) WBPaper00005599; (RNAi) WBPaper00006395
- C08A9.3: (RNAi) WBPaper00005896
- nspb-5 (Nematode Specific Peptide family, group B): (RNAi) WBPaper00006395
- sec-6: (RNAi) WBPaper00006395
- cyc-2.1: (RNAi) WBPaper00006395
- rsp-6: (RNAi) WBPaper00004261
- stu-12: (allele) WBPaper00003120
- nduc-2: (RNAi) WBPaper00006395
- 21ur-6922: (allele) WBPaper00032244
- pan-1: (RNAi) WBPaper00006395
- uaf-2: (RNAi) WBPaper00029258
- rtfo-1: (RNAi) WBPaper00004651; (RNAi) WBPaper00006395
- F21D5.6: (RNAi) WBPaper00006395
- let-363: (RNAi) WBPaper00005456; (RNAi) WBPaper00024423
- mrpl-54: (RNAi) WBPaper00006395; (RNAi) WBPaper00029258
- sec-20: (RNAi) WBPaper00006395
- rpl-37.2: (RNAi) WBPaper00006395; (RNAi) WBPaper00029258
- his-40: (RNAi) WBPaper00006395
- cct-3 (T-complex protein 1 subunit gamma): (RNAi) WBPaper00006395; (RNAi) WBPaper00046852
- mrps-34: (RNAi) WBPaper00004651; (RNAi) WBPaper00004403
- lin-37: (allele) WBPaper00038168; (RNAi) WBPaper00024320
- noah-2: (RNAi) WBPaper00006395; (RNAi) WBPaper00024497; (RNAi) WBPaper00040559
- nuo-1: (RNAi) WBPaper00005654; (RNAi) WBPaper00006395
- dld-1: (RNAi) WBPaper00004651; (RNAi) WBPaper00006395
- rpc-2: (RNAi) WBPaper00006395
- srh-28: (RNAi) WBPaper00029258
- hsp-60: (RNAi) WBPaper00024269; (RNAi) WBPaper00046852
- cab-1: (RNAi) WBPaper00029258
- B0285.t1: (RNAi) WBPaper00029258
- sld-2: (RNAi) WBPaper00029258
- rab-10: (RNAi) WBPaper00029258
- ubl-5: (RNAi) WBPaper00006395; (RNAi) WBPaper00047025
- gck-4: (RNAi) WBPaper00029258
- rpl-19: (RNAi) WBPaper00004402; (RNAi) WBPaper00006395; (RNAi) WBPaper00024497
- syx-18: (RNAi) WBPaper00006395
- F28C6.11: (RNAi) WBPaper00006395; (RNAi) WBPaper00029258
- skr-2: (RNAi) WBPaper00006395; (RNAi) WBPaper00029258
- ftt-2: (RNAi) WBPaper00029258
- mrps-18.C: (RNAi) WBPaper00006395
- Y24D9A.9: (RNAi) WBPaper00040559
- hda-1 (Histone deacetylase 1): (RNAi) WBPaper00006223
- mrps-6: (RNAi) WBPaper00006395
- F54E7.10: (RNAi) WBPaper00006395; (RNAi) WBPaper00040559
- vha-8: (RNAi) WBPaper00006395; (RNAi) WBPaper00024497; (RNAi) WBPaper00040559
- eef-1A.2: (RNAi) WBPaper00006395; (RNAi) WBPaper00024497
- his-50: (RNAi) WBPaper00006395
- abi-1: (RNAi) WBPaper00005599; (RNAi) WBPaper00029258
- snr-4: (RNAi) WBPaper00006395; (RNAi) WBPaper00029258
- lelo-4: (RNAi) WBPaper00006395
- eat-3: (RNAi) WBPaper00005654; (RNAi) WBPaper00006395
- rnst-2: (allele) WBPaper00055004
- ric-3: (RNAi) WBPaper00004651
- Y62F5A.11: (RNAi) WBPaper00029258
- rpl-11.1: (RNAi) WBPaper00040559
- nduf-2.2: (RNAi) WBPaper00006395
- utp-11: (RNAi) WBPaper00006395; (RNAi) WBPaper00029258; (RNAi) WBPaper00005486
- atg-18: (RNAi) WBPaper00029258
- lsm-8: (RNAi) WBPaper00047010
- ser-3: (RNAi) WBPaper00029258
- cls-3: (RNAi) WBPaper00029258
- F26E4.14: (RNAi) WBPaper00006395
- repo-1: (RNAi) WBPaper00005599; (RNAi) WBPaper00029258; (RNAi) WBPaper00036429
- col-48: (RNAi) WBPaper00029258
- exos-3: (RNAi) WBPaper00004402; (RNAi) WBPaper00006395
- D2030.3: (RNAi) WBPaper00006395; (RNAi) WBPaper00024497
- prp-4: (RNAi) WBPaper00006395; (RNAi) WBPaper00029258
- capg-1: (RNAi) WBPaper00024497; (RNAi) WBPaper00029258
- his-5: (RNAi) WBPaper00006395; (RNAi) WBPaper00029258
- dnsn-1: (RNAi) WBPaper00029258
- imb-3: (RNAi) WBPaper00006395; (RNAi) WBPaper00040559
- hsp-16.49: (RNAi) WBPaper00034755
- gex-3: (RNAi) WBPaper00006395
- pas-4: (RNAi) WBPaper00006395
- him-1: (RNAi) WBPaper00006395
- bir-1: (RNAi) WBPaper00024497
- nuo-4: (RNAi) WBPaper00004403; (RNAi) WBPaper00006395
- yars-2: (RNAi) WBPaper00006395
- ifa-1: (RNAi) WBPaper00024590
- lin-35: (allele) WBPaper00038168; (RNAi) WBPaper00024320; (RNAi) WBPaper00024215; 2 more
- cdc-37: (RNAi) WBPaper00046852
- pqn-59: (RNAi) WBPaper00006395; (RNAi) WBPaper00024497
- calu-1: (RNAi) WBPaper00006395
- lsy-22: (RNAi) WBPaper00006395
- pph-7: (RNAi) WBPaper00006395
- cyn-12: (RNAi) WBPaper00040559
- emb-8: (RNAi) WBPaper00024497; (RNAi) WBPaper00029258
- gas-1: (RNAi) WBPaper00006395
- ben-1 (Tubulin beta chain): (RNAi) WBPaper00029258
- nsun-1: (RNAi) WBPaper00005599; (RNAi) WBPaper00006395; (RNAi) WBPaper00005486; 1 more
- C18E3.3: (RNAi) WBPaper00004651
- nbs-1: (RNAi) WBPaper00006395
- his-38: (RNAi) WBPaper00006395
- elt-2: (RNAi) WBPaper00005654; (RNAi) WBPaper00006395; (RNAi) WBPaper00024497; 2 more
- hsf-1: (allele) WBPaper00050199; (RNAi) WBPaper00004651
- gbf-1: (RNAi) WBPaper00006395
- fnta-1: (RNAi) WBPaper00029258
- lgc-54: (RNAi) WBPaper00006395
- enol-1: (RNAi) WBPaper00006395
- blmp-1: (RNAi) WBPaper00029258
- sacm-1L: (RNAi) WBPaper00006395; (RNAi) WBPaper00038057
- lrp-1: (RNAi) WBPaper00006395
- mrpl-12: (RNAi) WBPaper00004403; (RNAi) WBPaper00006395
- tln-1: (RNAi) WBPaper00006395
- use-1: (RNAi) WBPaper00006395
- daf-22: (allele) WBPaper00044266; (RNAi) WBPaper00044266
- E04F6.6 (uncharacterized protein): (allele) WBPaper00044266
- K12H4.5: (RNAi) WBPaper00006395; (RNAi) WBPaper00029258
- pha-1: (allele) WB:WBVar01429508; (RNAi) WBPaper00024215; (RNAi) WBPaper00029258
- nmy-2: (RNAi) WBPaper00006149
- col-35: (RNAi) WBPaper00029258
- vars-1 (valine--tRNA ligase): (RNAi) WBPaper00006395; (RNAi) WBPaper00024497
- vha-2: (RNAi) WBPaper00024497; (RNAi) WBPaper00040559
- C32F10.8: (RNAi) WBPaper00036429
- fzy-1: (allele) WBPaper00029006
- K03B4.1: (RNAi) WBPaper00004651; (RNAi) WBPaper00029258
- cdc-42 (Cell division control protein 42 homolog): (allele) WBPaper00045004; (RNAi) WBPaper00006395; (RNAi) WBPaper00045004
- daf-16: (RNAi) WBPaper00036396
- hgrs-1: (RNAi) WBPaper00006395
- dap-3: (RNAi) WBPaper00024497
- let-381: (RNAi) WBPaper00005730
- T23D8.3: (RNAi) WBPaper00006395; (RNAi) WBPaper00024497; (RNAi) WBPaper00029258
- bus-24: (RNAi) WBPaper00024497
- frg-1: (RNAi) WBPaper00006395
- cua-1: (RNAi) WBPaper00028984
- zfp-2: (RNAi) WBPaper00029258
- egl-26: (RNAi) WBPaper00005599
- swsn-1: (RNAi) WBPaper00024320; (RNAi) WBPaper00029258
- rpb-3 (DNA-directed RNA polymerase RpoA/D/Rpb3-type domain-containing protein): (RNAi) WBPaper00006395
- ten-1: (allele) WBPaper00032026
- his-28: (RNAi) WBPaper00006395
- emg-1: (RNAi) WBPaper00004403
- exos-7: (RNAi) WBPaper00006395
- nduf-7: (RNAi) WBPaper00004651; (RNAi) WBPaper00024497; (RNAi) WBPaper00029258; 1 more
- ubc-18: (RNAi) WBPaper00005931
- rsa-1: (RNAi) WBPaper00005599; (RNAi) WBPaper00006395; (RNAi) WBPaper00024497
- ZK265.7: (RNAi) WBPaper00029258
- nfs-1: (RNAi) WBPaper00024497; (RNAi) WBPaper00029258
- rps-15: (RNAi) WBPaper00006395; (RNAi) WBPaper00024497
- T14B4.19 (Tantalus domain-containing protein): (RNAi) WBPaper00040284
- T26G10.1: (RNAi) WBPaper00004651; (RNAi) WBPaper00005599; (RNAi) WBPaper00006395; 1 more
- arx-2: (RNAi) WBPaper00006395
- T14B4.3 (VWFA domain-containing protein): (RNAi) WBPaper00006395
- sluh-7: (RNAi) WBPaper00024497; (RNAi) WBPaper00029258
- spcs-1: (RNAi) WBPaper00006395
- T24H7.8: (RNAi) WBPaper00029258
- tsfm-1 (Elongation factor Ts, mitochondrial): (RNAi) WBPaper00006395
- T01H3.2: (RNAi) WBPaper00029258
- rps-27: (RNAi) WBPaper00006395; (RNAi) WBPaper00024497
- nspb-3: (RNAi) WBPaper00006395
- dbt-1: (allele) WBPaper00048986; (RNAi) WBPaper00048986
- pcyt-1 (Putative choline-phosphate cytidylyltransferase;choline-phosphate cytidylyltransferase): (RNAi) WBPaper00006395
- npp-2: (RNAi) WBPaper00024497; (RNAi) WBPaper00029258; (RNAi) WBPaper00006202
- lin-15A: (RNAi) WBPaper00024320
- ZC434.4 (Ribosomal RNA-processing protein 7 homolog): (RNAi) WBPaper00005599; (RNAi) WBPaper00005486
- vha-11: (RNAi) WBPaper00006395; (RNAi) WBPaper00024497
- mfap-1: (RNAi) WBPaper00004651; (RNAi) WBPaper00029258; (RNAi) WBPaper00041328
- Y48B6A.13 (Diphosphomevalonate decarboxylase): (RNAi) WBPaper00029258
- pph-4.1 (Serine/threonine-protein phosphatase 4 catalytic subunit 1): (RNAi) WBPaper00029258
- pqn-27: (RNAi) WBPaper00024497
- eftu-2 (Tr-type G domain-containing protein): (RNAi) WBPaper00029258
- let-526: (RNAi) WBPaper00028984
- T24B8.7: (RNAi) WBPaper00006395
- pri-1: (RNAi) WBPaper00024497; (RNAi) WBPaper00029258
- C05C12.1: (RNAi) WBPaper00004651
- myo-3: (RNAi) WBPaper00006395
- mir-1832.1: (RNAi) WBPaper00004403; (RNAi) WBPaper00029258
- let-716: (RNAi) WBPaper00004403; (RNAi) WBPaper00005599; (RNAi) WBPaper00006395; 1 more
- E02D9.1: (RNAi) WBPaper00005599
- emb-5: (RNAi) WBPaper00024497
- ifg-1: (allele) WBPaper00031847; (RNAi) WBPaper00005456; (RNAi) WBPaper00029254
- rsr-2: (RNAi) WBPaper00029258
- sams-5: (RNAi) WBPaper00029258
- rpl-37.1: (RNAi) WBPaper00006395
- snap-29: (RNAi) WBPaper00004651; (RNAi) WBPaper00024497
- nemt-1: (RNAi) WBPaper00006395
- F29B9.11: (RNAi) WBPaper00006395; (RNAi) WBPaper00029258
- chtb-2: (RNAi) WBPaper00029258
- swd-2.2: (allele) WB:WBVar00252268; (RNAi) WBPaper00029258
- lsm-4: (RNAi) WBPaper00047010
- icd-2: (RNAi) WBPaper00006395
- ads-1: (RNAi) WBPaper00005418
- ruvb-2 (RuvB-like 2): (RNAi) WBPaper00005599; (RNAi) WBPaper00006395; (RNAi) WBPaper00031057
- prp-17: (RNAi) WBPaper00006395; (RNAi) WBPaper00029258
- lgg-1: (RNAi) WBPaper00050047
- exos-4.1: (RNAi) WBPaper00004651; (RNAi) WBPaper00005599; (RNAi) WBPaper00006395
- top-1: (RNAi) WBPaper00006395
- ndub-3 (NADH dehydrogenase): (RNAi) WBPaper00006395; (RNAi) WBPaper00029258
- F55F8.2: (RNAi) WBPaper00006395; (RNAi) WBPaper00031057
- pyp-1: (RNAi) WBPaper00006395
- iars-1: (RNAi) WBPaper00035931
- Y53C10A.15 (Major sperm protein): (RNAi) WBPaper00006395
- ctps-1: (RNAi) WBPaper00006395; (RNAi) WBPaper00040559
- F23H11.5 (Deltamethrin resistance protein prag01 domain-containing protein): (RNAi) WBPaper00006395
- fahd-1 (Oxaloacetate tautomerase fahd-1, mitochondrial): (RNAi) WBPaper00029258
- tiar-1: (RNAi) WBPaper00024497; (RNAi) WBPaper00029258
- ddx-23: (RNAi) WBPaper00029258
- xrn-2: (RNAi) WBPaper00006395; (RNAi) WBPaper00024497
- rps-24: (RNAi) WBPaper00006395; (RNAi) WBPaper00040559
- epg-4: (RNAi) WBPaper00006395
- emb-30: (allele) WBPaper00029006
- tct-1: (RNAi) WBPaper00029258
- isw-1: (RNAi) WBPaper00029258
- tufm-1: (RNAi) WBPaper00006395; (RNAi) WBPaper00026635
- aptf-2 (Transcription factor aptf-2): (RNAi) WBPaper00006395
- lsm-7: (RNAi) WBPaper00004651; (RNAi) WBPaper00029258; (RNAi) WBPaper00047010
- ero-1 (Endoplasmic oxidoreductin;Endoplasmic reticulum oxidoreductin-1): (RNAi) WBPaper00024497
- Y71F9AM.7: (RNAi) WBPaper00006395
- npp-7: (RNAi) WBPaper00006202
- his-59: (RNAi) WBPaper00006395
- ins-17: (RNAi) WBPaper00006395
- nfm-1: (allele) WB:WBVar00092034
- mrpl-48: (RNAi) WBPaper00024497
- gip-2: (RNAi) WBPaper00029258
- ssl-1 (Helicase ssl-1): (RNAi) WBPaper00031057
- sec-24.1: (RNAi) WBPaper00024497
- arp-1: (RNAi) WBPaper00006395; (RNAi) WBPaper00024497
- emb-13: (allele) WB:WBVar00145355
- snrp-200 (U5 small nuclear ribonucleoprotein 200 kDa helicase): (RNAi) WBPaper00029258; (RNAi) WBPaper00031057; (RNAi) WBPaper00040280
- ceh-32 (Homeobox protein ceh-32): (RNAi) WBPaper00004651; (RNAi) WBPaper00006395; (RNAi) WBPaper00029258
- mrpl-18: (RNAi) WBPaper00004403
- T20B12.7: (RNAi) WBPaper00036429
- C47E12.2: (RNAi) WBPaper00005599
- pgm-2: (RNAi) WBPaper00004403; (RNAi) WBPaper00006395
- eif-3.F: (RNAi) WBPaper00005654; (RNAi) WBPaper00006395; (RNAi) WBPaper00029254; 1 more
- F36A2.7: (RNAi) WBPaper00006395
- mtch-1: (RNAi) WBPaper00006395
- C18A3.3: (RNAi) WBPaper00006395
- F56F11.4: (RNAi) WBPaper00029258
- tomm-20: (RNAi) WBPaper00006395
- rpl-10a: (RNAi) WBPaper00006395; (RNAi) WBPaper00024497
- pfd-2: (RNAi) WBPaper00029258
- ucr-1: (RNAi) WBPaper00006395; (RNAi) WBPaper00024497; (RNAi) WBPaper00041257
- mrpl-4: (RNAi) WBPaper00006395
- prx-5: (allele) WBPaper00044266; (RNAi) WBPaper00005418; (RNAi) WBPaper00006395; 2 more
- stc-1 (Heat shock 70 kDa protein 13): (RNAi) WBPaper00006395
- acy-4: (allele) WBPaper00041364
- sdhb-1 (Succinate dehydrogenase): (RNAi) WBPaper00006395; (RNAi) WBPaper00024944; (RNAi) WBPaper00029258
- act-1: (RNAi) WBPaper00026635; (RNAi) WBPaper00040280; (RNAi) WBPaper00040559
- wve-1: (RNAi) WBPaper00006395; (RNAi) WBPaper00029258
- Y57A10A.27: (RNAi) WBPaper00004651; (RNAi) WBPaper00006395; (RNAi) WBPaper00024497; 1 more
- apb-3 (AP-3 complex subunit beta): (RNAi) WBPaper00026639
- zipt-11: (RNAi) WBPaper00004402; (RNAi) WBPaper00006395
- lias-1: (RNAi) WBPaper00006395
- F38A1.8: (RNAi) WBPaper00006395
- C50F4.4: (RNAi) WBPaper00006395
- rpl-27: (RNAi) WBPaper00024497
- F30A10.9 (PIN domain-containing protein): (RNAi) WBPaper00006395
- epn-1: (RNAi) WBPaper00006395
- Y27F2A.11: (RNAi) WBPaper00006395
- hsp-16.11: (RNAi) WBPaper00034755
- gls-1: (RNAi) WBPaper00029258
- let-70: (RNAi) WBPaper00024497; (RNAi) WBPaper00029258
- pry-1: (RNAi) WBPaper00028984; (RNAi) WBPaper00029258
- ints-8: (RNAi) WBPaper00006395
- C47E8.11: (RNAi) WBPaper00046852
- ubh-4: (RNAi) WBPaper00004651
- mvk-1: (RNAi) WBPaper00006395
- Y51H7C.41: (RNAi) WBPaper00006395
- E02H1.6: (RNAi) WBPaper00024497
- F45G2.8: (RNAi) WBPaper00029258
- hda-2: (RNAi) WBPaper00029258
- mdt-22: (RNAi) WBPaper00006395
- prx-19: (RNAi) WBPaper00004403; (RNAi) WBPaper00005418; (RNAi) WBPaper00006395
- hpl-2: (allele) WBPaper00038168
- lonp-1: (RNAi) WBPaper00041370
- rpl-28: (RNAi) WBPaper00006395
- mog-5: (RNAi) WBPaper00029258
- pfs-2: (RNAi) WBPaper00024497
- adt-2 (A disintegrin and metalloproteinase with thrombospondin motifs adt-2;Peptidase M12B domain-containing protein): (RNAi) WBPaper00006395
- dsh-2: (RNAi) WBPaper00005599; (RNAi) WBPaper00026633
- yju-2 (Splicing factor YJU2): (RNAi) WBPaper00024497; (RNAi) WBPaper00029258
- hinf-1: (RNAi) WBPaper00029258
- his-8: (RNAi) WBPaper00006395
- lnkn-1: (RNAi) WBPaper00024497; (RNAi) WBPaper00029258
- mir-1833: (RNAi) WBPaper00006395
- sec-8: (RNAi) WBPaper00029258
- eif-2Bbeta: (RNAi) WBPaper00006395; (RNAi) WBPaper00029258
- his-39 (Histone H2A/H2B/H3 domain-containing protein): (RNAi) WBPaper00006395
- ints-2: (RNAi) WBPaper00024497
- srpr-1.1: (RNAi) WBPaper00029258
- Y111B2A.35: (RNAi) WBPaper00031057
- rps-29: (RNAi) WBPaper00006395; (RNAi) WBPaper00040559
- tre-5 (Trehalase): (RNAi) WBPaper00004651
- mel-26: (RNAi) WBPaper00024497
- ndub-10: (RNAi) WBPaper00004402; (RNAi) WBPaper00006395
- act-3: (RNAi) WBPaper00026635; (RNAi) WBPaper00040280; (RNAi) WBPaper00040559
- rab-18: (RNAi) WBPaper00030935
- rpl-6: (RNAi) WBPaper00006395; (RNAi) WBPaper00024497
- Y111B2A.36: (RNAi) WBPaper00031057
- exo-3: (RNAi) WBPaper00005599
- leo-1: (RNAi) WBPaper00004651; (RNAi) WBPaper00005599; (RNAi) WBPaper00024497; 1 more
- ddx-17: (RNAi) WBPaper00031057
- mrps-22: (RNAi) WBPaper00005654; (RNAi) WBPaper00006395
- ints-4: (RNAi) WBPaper00006395; (RNAi) WBPaper00024497
- clec-1: (RNAi) WBPaper00029258
- rike-1: (RNAi) WBPaper00006395; (RNAi) WBPaper00041370
- lido-11: (RNAi) WBPaper00006395
- C05C8.7: (RNAi) WBPaper00006395; (RNAi) WBPaper00024497; (RNAi) WBPaper00040559
- eif-3.E: (RNAi) WBPaper00006395
- tars-1: (RNAi) WBPaper00005654; (RNAi) WBPaper00006395
- fars-3: (RNAi) WBPaper00006395
- natc-1: (RNAi) WBPaper00006395
- glr-2: (RNAi) WBPaper00006395
- dre-1: (RNAi) WBPaper00029258
- rps-26: (RNAi) WBPaper00006395; (RNAi) WBPaper00024497
- dpy-23: (RNAi) WBPaper00004651
- rpl-30: (RNAi) WBPaper00006395; (RNAi) WBPaper00029258
- F27C1.4: (RNAi) WBPaper00004651
- Y39B6A.3: (RNAi) WBPaper00004651; (RNAi) WBPaper00006395
- unc-15: (RNAi) WBPaper00029258
- dnj-22: (RNAi) WBPaper00005599; (RNAi) WBPaper00006395
- sdc-2: (RNAi) WBPaper00004651
- ada-2: (RNAi) WBPaper00047010
- cap-2: (RNAi) WBPaper00024497; (RNAi) WBPaper00029258
- ekl-7 (PEHE domain-containing protein): (RNAi) WBPaper00004402; (RNAi) WBPaper00006395; (RNAi) WBPaper00036429
- C28A5.t2: (RNAi) WBPaper00006395
- cnx-1: (allele) WBPaper00026928
- nsf-1: (RNAi) WBPaper00004651
- spot-1: (RNAi) WBPaper00004651; (RNAi) WBPaper00006395
- adsl-1: (RNAi) WBPaper00029258
- dab-1: (RNAi) WBPaper00029258
- clpf-1: (RNAi) WBPaper00024497; (RNAi) WBPaper00029258
- sig-7: (RNAi) WBPaper00024497; (RNAi) WBPaper00029258
- asb-2: (RNAi) WBPaper00006395
- emb-9: (allele) WB:WBVar00087775; (RNAi) WBPaper00006395
- utp-14 (Small-subunit processome): (RNAi) WBPaper00004651; (RNAi) WBPaper00006395
- ruvb-1: (RNAi) WBPaper00005599; (RNAi) WBPaper00006395; (RNAi) WBPaper00031057
- hpo-19: (RNAi) WBPaper00006395; (RNAi) WBPaper00024497
- nhr-61: (RNAi) WBPaper00024497
- T04D3.5 (uncharacterized protein): (RNAi) WBPaper00024497
- ndab-1: (RNAi) WBPaper00006395
- tnc-2: (RNAi) WBPaper00004651; (RNAi) WBPaper00029258
- rars-1: (RNAi) WBPaper00005599; (RNAi) WBPaper00006395
- prp-6: (RNAi) WBPaper00024497; (RNAi) WBPaper00029258
- tmem-131: (RNAi) WBPaper00004651; (RNAi) WBPaper00006395
- pbs-5: (RNAi) WBPaper00006395; (RNAi) WBPaper00024497
- arx-3: (RNAi) WBPaper00029258
- rpl-23A.1: (RNAi) WBPaper00029258
- kbp-4: (RNAi) WBPaper00029258
- rplp-0: (RNAi) WBPaper00006395; (RNAi) WBPaper00024497; (RNAi) WBPaper00044448; 1 more
- F13E6.2: (RNAi) WBPaper00029258
- C15A11.2: (RNAi) WBPaper00029258
- asns-1: (RNAi) WBPaper00029258
- Y65B4A.2: (RNAi) WBPaper00006395
- atp-2: (RNAi) WBPaper00006395; (RNAi) WBPaper00024497; (RNAi) WBPaper00024944; 1 more
- C36E6.2: (RNAi) WBPaper00006395
- aars-2: (RNAi) WBPaper00006395; (RNAi) WBPaper00024497; (RNAi) WBPaper00040559
- hsp-16.48 (Heat shock protein Hsp-16.48/Hsp-16.49): (RNAi) WBPaper00034755
- xpo-2 (Exportin-2;Exportin-2 C-terminal domain-containing protein): (RNAi) WBPaper00024497
- gkow-1: (RNAi) WBPaper00005599
- mrpl-35: (RNAi) WBPaper00004403
- vep-1: (RNAi) WBPaper00006395
- rsp-2: (RNAi) WBPaper00004261
- vha-20 (Renin receptor-like C-terminal transmembrane spanning segment domain-containing protein): (RNAi) WBPaper00005654; (RNAi) WBPaper00006395
- M57.2: (RNAi) WBPaper00006395
- bli-4: (allele) WBPaper00000427; (RNAi) WBPaper00004651; (RNAi) WBPaper00006395
- ard-1: (RNAi) WBPaper00006395
- vps-26: (RNAi) WBPaper00027355
- F13C5.2: (RNAi) WBPaper00024497; (RNAi) WBPaper00029258
- his-21 (Histone H2A): (RNAi) WBPaper00006395
- mlt-2: (RNAi) WBPaper00029258
- daf-9: (RNAi) WBPaper00036396
- lam-3: (RNAi) WBPaper00004651; (RNAi) WBPaper00006395; (RNAi) WBPaper00006014
- vps-20: (RNAi) WBPaper00006395
- ego-2: (RNAi) WBPaper00024497
- T01B7.5: (RNAi) WBPaper00006395
- usp-39: (RNAi) WBPaper00029258
- zen-4: (allele) WBPaper00024189
- acdh-4: (RNAi) WBPaper00006395
- mup-4: (RNAi) WBPaper00004403
- rpn-3: (RNAi) WBPaper00024497
- sdz-24 (OB domain-containing protein): (RNAi) WBPaper00029258
- rsp-3: (RNAi) WBPaper00024497; (RNAi) WBPaper00029258
- pigv-1: (RNAi) WBPaper00029258
- R02F2.7: (RNAi) WBPaper00004403; (RNAi) WBPaper00006395; (RNAi) WBPaper00024497; 1 more
- emb-21: (allele) WB:WBVar00145369
- C16A3.11 (ncRNA): (RNAi) WBPaper00006395; (RNAi) WBPaper00024497
- sod-3 (Superoxide dismutase): (RNAi) WBPaper00005896
- uaf-1: (RNAi) WBPaper00029258; (RNAi) WBPaper00030935
- gldi-7: (RNAi) WBPaper00006395
- his-25 (Histone H3): (RNAi) WBPaper00006395
- sws-1: (RNAi) WBPaper00029258
- his-48 (putative histone H2B 4): (RNAi) WBPaper00029258
- sacy-1: (RNAi) WBPaper00024497
- ptc-3: (RNAi) WBPaper00006395
- pph-2: (RNAi) WBPaper00024497
- hlh-13: (RNAi) WBPaper00006395
- mir-353: (RNAi) WBPaper00004402; (RNAi) WBPaper00006395; (RNAi) WBPaper00024497
- tin-44: (RNAi) WBPaper00006395; (RNAi) WBPaper00024497
- snpc-3.4: (RNAi) WBPaper00029258
- srpa-68: (RNAi) WBPaper00006395
- F25H2.14: (RNAi) WBPaper00029258
- T01H3.11: (RNAi) WBPaper00029258
- rpsa-1: (RNAi) WBPaper00006395
- C07H6.10: (RNAi) WBPaper00005599
- cand-1: (allele) WB:WBVar00250656
- nfu-1: (allele) WBPaper00061852; (RNAi) WBPaper00004651
- C37A2.t1: (RNAi) WBPaper00005260; (RNAi) WBPaper00024497; (RNAi) WBPaper00029258
- oxa-1: (RNAi) WBPaper00004402; (RNAi) WBPaper00006395; (RNAi) WBPaper00038057
- R02F2.10: (RNAi) WBPaper00036429
- spg-7: (RNAi) WBPaper00004402; (RNAi) WBPaper00006395; (RNAi) WBPaper00029254; 1 more
- unc-120: (RNAi) WBPaper00029258
- mrpl-41: (RNAi) WBPaper00004651; (RNAi) WBPaper00006395
- sptf-3: (RNAi) WBPaper00006395
- mdt-8: (RNAi) WBPaper00029258
- lsy-2: (RNAi) WBPaper00029258
- Y38E10A.24: (RNAi) WBPaper00029258
- ints-5: (RNAi) WBPaper00029258
- F54C9.9: (RNAi) WBPaper00004651; (RNAi) WBPaper00006395
- lpd-2 (LiPid Depleted): (RNAi) WBPaper00004651; (RNAi) WBPaper00005599; (RNAi) WBPaper00006395
- ech-1.2: (RNAi) WBPaper00004402; (RNAi) WBPaper00006395
- wah-1 (Pyr_redox_2 domain-containing protein): (RNAi) WBPaper00004651
- rpl-7: (RNAi) WBPaper00006395; (RNAi) WBPaper00024497
- his-45: (RNAi) WBPaper00029258
- sftb-2: (RNAi) WBPaper00024497; (RNAi) WBPaper00029258
- pat-2: (RNAi) WBPaper00024497
- smap-1: (RNAi) WBPaper00004403; (RNAi) WBPaper00006395
- his-18: (RNAi) WBPaper00006395
- rps-7: (RNAi) WBPaper00006395; (RNAi) WBPaper00024497
- rpn-9: (allele) WBPaper00056554; (RNAi) WBPaper00005599; (RNAi) WBPaper00029258
- plrg-1: (RNAi) WBPaper00024497
- B0511.19: (RNAi) WBPaper00036429
- egg-4: (RNAi) WBPaper00006395
- ZK512.2: (RNAi) WBPaper00031057
- coh-1: (RNAi) WBPaper00005937
- mir-5552: (RNAi) WBPaper00024497; (RNAi) WBPaper00029258
- snr-3: (RNAi) WBPaper00006395; (RNAi) WBPaper00024497; (RNAi) WBPaper00029258
- sox-2: (RNAi) WBPaper00006395
- pmk-2: (RNAi) WBPaper00029258
- fasn-1: (allele) WB:WBVar00145377; (RNAi) WBPaper00032082; (RNAi) WBPaper00037955; 1 more
- nkb-1: (RNAi) WBPaper00006395
- F44E5.1: (RNAi) WBPaper00029258
- mars-1 (Methionine--tRNA ligase, cytoplasmic;tRNA-binding domain-containing protein): (RNAi) WBPaper00006395
- smc-4: (RNAi) WBPaper00005599
- rab-7 (Ras-related protein Rab-7a): (RNAi) WBPaper00029258; (RNAi) WBPaper00028972
- lpr-3: (RNAi) WBPaper00040559
- rps-9: (RNAi) WBPaper00006395; (RNAi) WBPaper00024497
- cts-1: (RNAi) WBPaper00006395; (RNAi) WBPaper00024269
- gss-1: (RNAi) WBPaper00006395
- T22H9.1: (allele) WBPaper00057242; (RNAi) WBPaper00029258
- his-72: (RNAi) WBPaper00006395; (RNAi) WBPaper00029258
- rps-20: (RNAi) WBPaper00006395; (RNAi) WBPaper00024497
- rrp-8: (allele) WBPaper00057242
- alh-7: (RNAi) WBPaper00006395
- crb-1: (RNAi) WBPaper00040284
- linc-109: (RNAi) WBPaper00006395
- grh-1 (GRHL1/CP2 C-terminal domain-containing protein;Grainyhead-like protein 1 homolog;Grh/CP2 DB domain-containing protein): (RNAi) WBPaper00006395
- erfa-1: (RNAi) WBPaper00006395; (RNAi) WBPaper00024497
- his-22: (RNAi) WBPaper00006395
- Y37D8A.16: (RNAi) WBPaper00006395
- cct-7: (RNAi) WBPaper00006395; (RNAi) WBPaper00046852
- gei-17: (RNAi) WBPaper00027631
- agef-1: (RNAi) WBPaper00006395
- pals-26: (RNAi) WBPaper00029258
- icd-1: (allele) WB:WBVar00251694
- T20B12.3: (RNAi) WBPaper00004403; (RNAi) WBPaper00006395
- F53F4.11: (RNAi) WBPaper00006395
- rde-8: (allele) WBPaper00059651
- cki-1 (Cyclin-dependent kinase inhibitor 1): (RNAi) WBPaper00029258
- nol-56: (RNAi) WBPaper00005599; (RNAi) WBPaper00006395
- his-63: (RNAi) WBPaper00006395
- cest-27: (RNAi) WBPaper00006395
- npp-3: (RNAi) WBPaper00006202
- eif-6: (RNAi) WBPaper00006395
- ddx-10 (ATP-dependent RNA helicase;ATP-dependent rRNA helicase SPB4-like C-terminal extension domain-containing protein): (RNAi) WBPaper00024497
- zyg-5: (allele) WB:WBVar00000358
- icln-1 (Methylosome subunit pICln): (RNAi) WBPaper00006395
- hrpa-1: (RNAi) WBPaper00024497
- frm-3: (RNAi) WBPaper00024497
- hmgr-1: (allele) WBPaper00045369; (RNAi) WBPaper00006395
- erm-1: (RNAi) WBPaper00006395; (RNAi) WBPaper00024497; (RNAi) WBPaper00046120
- rpl-8 (Large ribosomal subunit protein uL2): (RNAi) WBPaper00006395; (RNAi) WBPaper00040559
- aps-1: (RNAi) WBPaper00006395; (RNAi) WBPaper00047025
- atp-5: (RNAi) WBPaper00006395; (RNAi) WBPaper00029258
- C37A5.11: (RNAi) WBPaper00028984
- ZK899.2: (RNAi) WBPaper00006395
- K07H8.9: (RNAi) WBPaper00038112
- ept-1: (RNAi) WBPaper00004402
- duox-2: (RNAi) WBPaper00006395
- F10D11.6: (RNAi) WBPaper00029258
- dpy-27: (RNAi) WBPaper00005599
- his-27: (RNAi) WBPaper00006395
- drp-1: (allele) WB:WBVar00250125
- col-93: (RNAi) WBPaper00006395
- W05F2.3: (RNAi) WBPaper00029258
- sca-1 (Calcium-transporting ATPase): (RNAi) WBPaper00006395; (RNAi) WBPaper00004551
- cbp-3: (RNAi) WBPaper00029258
- pax-3: (RNAi) WBPaper00024497
- wrb-1 (Guided entry of tail-anchored proteins factor 1): (RNAi) WBPaper00061328
- elo-5: (allele) WBPaper00046678; (RNAi) WBPaper00046678
